Organism: Homo sapiens
Source: Harmonizome dataset HMDB Metabolites of Enzymes
Set type: metabolite
Association: protein-metabolite associations by manual literature curation
Measurement: association by literature curation

Genes (34):
APOA1 APOA4 APOA5 APOB APOC3 APOE CD36 CEL CES1 CETP CPT1A CPT1B CPT2 DGAT1 DGAT2 LIPA LIPC LIPE LIPF LIPG LPL MGLL MOGAT1 MOGAT2 MOGAT3
MTTP P4HB PLB1 PNLIP PNLIPRP1 PNLIPRP2 PNPLA3 PNPLA4 SLC27A1

Set: TG(18:4(6Z,9Z,12Z,15Z)/20:3(5Z,8Z,11Z)/22:5(7Z,10Z,13Z,16Z,19Z))
Link: http://www.hmdb.ca/metabolites/HMDB55432
